Organism: Homo sapiens
Source: miEAA, HMDD precursor

microRNAs (5):
hsa-mir-122 hsa-mir-29c hsa-mir-33a hsa-mir-370 hsa-mir-486-1

microRNA set: Hyperlipidemia
